Set: HMG CoA synthetase deficiency
Species: Homo sapiens
Database: Enrichr library Rare Diseases AutoRIF Gene Lists
Set type: genes associated with a disease
Resource: https://amp.pharm.mssm.edu/geneshot/

Genes (24):
- AGA (aspartylglucosaminidase)
- AMFR (autocrine motility factor receptor)
- ATG3 (autophagy related 3)
- ATG7 (autophagy related 7)
- BAK1 (BCL2 antagonist/killer 1)
- BAX (BCL2 associated X, apoptosis regulator)
- BCL2 (BCL2 apoptosis regulator)
- CASP3 (caspase 3)
- CASP4 (caspase 4)
- CBS (cystathionine beta-synthase)
- CD36 (CD36 molecule (CD36 blood group))
- DNMT3A (DNA methyltransferase 3 alpha)
- FAS (Fas cell surface death receptor)
- FASN (fatty acid synthase)
- FGF21 (fibroblast growth factor 21)
- GNMT (glycine N-methyltransferase)
- HMGCR (3-hydroxy-3-methylglutaryl-CoA reductase)
- INSIG1 (insulin induced gene 1)
- PEMT (phosphatidylethanolamine N-methyltransferase)
- PRMT1 (protein arginine methyltransferase 1)
- SREBF1 (sterol regulatory element binding transcription factor 1)
- SREBF2 (sterol regulatory element binding transcription factor 2)
- TG (thyroglobulin)
- VCP (valosin containing protein)
